Organism: Homo sapiens
Source: ChEA3 tissue library, heart
Content: genes co-expressed with the factor in samples of this tissue

Co-expressed genes (300):
MEF2D, MAP2K5, TMEM127, PHF2, ZER1, DCAF8, ARHGAP17, GLYR1, YWHAG, BLCAP, NFE2L1, UBAP1, EPN2, TOB2, FOXJ2, UBE2G2, PRKACA, VPS39, RAB5B, THRA, RAB7A, ANKH, EPS15L1, NATD1, ASB8,
SNX1, AP3S2, AMIGO1, IVD, TNIP1, DLST, TSPYL4, FOXO4, ILRUN, DNAJC11, MAPKAP1, DENND4B, PIGT, BCL2L13, FAM120A, BCL2L2, URGCP, ARMH3, COX10, PACSIN2, NFIC, CRAT, MDH2, SUSD6, NDUFS2,
SYNPO, DYNLL2, ARAF, SDHA, DELE1, OXA1L, GSK3A, NDUFA10, SLC35A4, NFS1, ARHGEF17, TRAK1, UBE2D4, CS, CNNM4, BCL7B, CLUH, USP2, ISCA1, RMDN1, GID4, EZH1, SLAIN2, RSAD1, PPP1R11,
DUSP22, VDAC1, CHMP3, ADPRH, IPO13, NKIRAS2, LGALS3BP, RNLS, HIBADH, MYO1C, ACSS2, IQSEC1, COPS5, IGHMBP2, TRIM68, ABR, PLPBP, TEX2, CUEDC1, BABAM2, IDH3G, TSPYL1, TMEM109, FBXW4, CRY2,
FAM50B, BBS5, CHMP7, CAPNS1, SPATA2, ST3GAL3, TERF2IP, MPRIP, DNAJA3, TM2D3, MLX, MPV17, C6orf89, HADHA, PDHA1, FXN, ECHS1, RXRB, COPS7A, CCDC9B, MOCS2, CNBP, TBC1D17, HAX1, VLDLR,
NAXD, AIFM2, FBXO42, COQ6, VAMP2, GNA11, TBC1D25, TRUB2, CUL4A, GOT2, SNX19, GORASP1, GYG1, KCNJ5-AS1, ADI1, MXI1, EIF2B5, CPT1A, HSPB7, BCS1L, IDH2, NUDT16, DMAC2, SPG7, CYTH1,
DUSP3, UBQLN2, NOP9, C22orf46P, TESK1, NPLOC4, INPP5K, EEF1A2, SERPINB6, SIRT2, DCTN3, LPIN3, SLC12A4, ARL8B, PCCB, ACAD8, ZNF768, MRPL38, MSRA, DCAF5, SYPL1, CES2, WFS1, ECI2, RASSF4,
ST3GAL1, HARS2, CLPTM1, ACOT8, GPR157, ACOX2, PARVB, MADD, LDB3, GYS1, RPRD1B, MRPS18B, ZNF319, UBN1, ACO2, TEF, PNPLA2, PGM1, SATB1, PABIR1, SUPT7L, PROB1, YY1AP1, HIF1AN, UBE2QL1,
EXOC3, USP4, ZNF862, HSPB8, PDSS2, SNAPIN, ATPAF1, ADIPOR2, CYREN, BORCS8, MYPOP, CMBL, ALAD, ZNF865, STRADB, ACTR1B, GOT1, PEBP1, MTRES1, TAF4, EEFSEC, C6orf136, BICRAL, ANAPC16, HCCS,
PPP2CB, SDHB, SMG5, AK3, KCTD9, PPTC7, KIF1C, GRPEL1, SLC41A1, SLC12A7, LYRM1, TMEM164, MAP2K7, ARHGEF37, SIRT3, RILPL1, CD99L2, AKAP1, KIFBP, ITPK1, COQ8A, MAP4, PCYT1A, MOAP1, ACOT2,
TMEM201, TMEM9B, RDH13, ATG14, FXR2, FHIP1B, HADHB, MKRN2, TIMMDC1, WDR37, LPCAT3, BTRC, SLC25A42, RRAGA, GPRC5B, TRIM54, HNRNPUL2, METAP1D, RPL3L, OSBPL1A, ATP6V1D, EIF1B, MRPL24, TPPP, SLC22A5,
RBM18, ZNF213, SRF, MTFR1L, TMEM242, TP53INP2, NDUFB10, BSG, MED25, ARPIN-AP3S2, RCOR3, SPRYD3, CTNNA1, DTNBP1, OGDH, TSHZ1, CEBPZOS, PXMP2, PEX5, CARS2, SLC48A1, RELA, BBS2, ATP1A2, RAB6B

Transcription factor: ZHX2 (zinc fingers and homeoboxes 2)
